# mesothoracic tarsal bristle longitudinal row 2

Organism: Drosophila melanogaster
Source: FlyBase phenotype annotations (phenotypic class, or the anatomical structure affected)

Longitudinal bracted bristle row of the adult tarsi of the mesothoracic leg. It is posterior to row 1, in a posterioventral position.

Genes whose perturbation gives this phenotype (4):
- en (engrailed): en<1> PMID:8482414
- hh (hedgehog): hh<bar3> PMID:8482414
- sgg (shaggy): sgg<M11> PMID:7768188
- wg (wingless): wg<1> PMID:8482414

Identifier: FBbt:00004396
Parent terms: is a mesothoracic tarsal bristle longitudinal row
